Organism: Rattus norvegicus
Source: Gene Ontology annotations
Aspect: cellular component
Evidence codes: IBA biological aspect of ancestor; ISO sequence orthology; ISS sequence or structural similarity

Genes annotated directly (4):
- Plk4 (polo-like kinase 4): located in, ISS; ISO
- Sass6 (SAS-6 centriolar assembly protein): located in, ISO
- Deup1: is active in, IBA | located in, ISS; ISO
- Ccdc78 (coiled-coil domain containing 78): located in, ISO

GO term: deuterosome
A spherical, electron dense, cytoplasmic structure that is involved in de novo assembly of centrioles.
Identifier: GO:0098536
Parent terms: is a intracellular membraneless organelle
